Organism: Xenopus laevis
Source: Gene Ontology annotations
Aspect: molecular function
Evidence codes: IEA electronic annotation

Genes annotated directly: enables, IEA (9):
- xrcc5.L (X-ray repair complementing defective repair in Chinese hamster cells 5 L homeolog)
- hmbox1.L (homeobox containing 1 L homeolog)
- terf2.L
- acd.S (ACD shelterin complex subunit and telomerase recruitment factor S homeolog)
- terf2.S
- acd.L (ACD shelterin complex subunit and telomerase recruitment factorL homeolog)
- terf1.L
- xrcc6.L (X-ray repair complementing defective repair in Chinese hamster cells 6 L homeolog)
- hmbox1.S (homeobox containing 1 S homeolog)

Further genes annotated to more specific terms (2):
- pot1.L (protection of telomeres 1 L homeolog)
- stn1.S (STN1, CST complex subunit S homeolog)

GO term: telomeric repeat DNA binding
Any molecular function by which a gene product interacts selectively and non-covalently with a telomeric DNA repeat sequence.
Identifier: GO:0042162
Synonyms: telomeric repeat binding
Parent terms: is a sequence-specific DNA binding
Child terms with annotated genes: double-stranded telomeric DNA binding (5); single-stranded telomeric DNA binding (2)
